Organism: Xenopus tropicalis
Source: Alliance of Genome Resources disease annotations
Evidence codes: IEA electronic annotation

Associated genes (2):
- slc25a12 (solute carrier family 25 member 12): implicated via orthology, IEA based on Aralar (Dme)
- slc25a13 (solute carrier family 25 member 13): implicated via orthology, IEA based on Aralar (Dme), SLC25A13 (Hsa)

Disease: neonatal-onset type II citrullinemia
A citrullinemia characterized by poor growth, intrahepatic cholestasis, and increased serum citrulline that has material basis in homozygous or compound heterozygous mutation in the SLC25A13 gene on chromosome 7q21.
Identifier: DOID:0070341
Synonyms: CDNI; neonatal citrullinemia; neonatal citrullinemias; neonatal intrahepatic cholestasis caused by citrin deficiency; NEONATAL INTRAHEPATIC CHOLESTASIS DUE TO CITRIN DEFICIENCY; neonatal-onset citrullinemia type 2
Parent terms: is a autosomal recessive disease; is a Citrullinemia Type 2
